# axonogenesis (GO:0007409)

Organism: Homo sapiens
Source: miEAA, GO Annotations indirect mature

microRNAs (793):
hsa-miR-6502-3p, hsa-miR-588, hsa-miR-5689, hsa-miR-6507-3p, hsa-miR-4469, hsa-miR-367-3p, hsa-miR-1587, hsa-let-7c-5p, hsa-miR-186-3p, hsa-miR-143-5p, hsa-miR-130a-3p, hsa-miR-27a-3p, hsa-miR-1277-5p, hsa-miR-583, hsa-miR-4447, hsa-let-7f-5p, hsa-miR-185-5p, hsa-miR-4446-3p, hsa-miR-515-3p, hsa-miR-2467-3p, hsa-miR-1205, hsa-miR-302d-3p, hsa-miR-3929, hsa-miR-3681-5p, hsa-miR-190a-3p,
hsa-miR-2681-5p, hsa-miR-4672, hsa-miR-3149, hsa-miR-4289, hsa-miR-423-5p, hsa-miR-1178-5p, hsa-miR-1255b-2-3p, hsa-miR-4258, hsa-miR-150-5p, hsa-miR-19b-3p, hsa-miR-335-5p, hsa-miR-519b-3p, hsa-miR-1301-3p, hsa-miR-4311, hsa-miR-6715b-5p, hsa-miR-346, hsa-miR-4789-3p, hsa-miR-338-3p, hsa-miR-128-3p, hsa-miR-759, hsa-miR-3688-3p, hsa-miR-6805-5p, hsa-miR-3973, hsa-miR-4763-3p, hsa-miR-3918,
hsa-miR-6758-3p, hsa-miR-629-5p, hsa-miR-222-3p, hsa-miR-3139, hsa-miR-34b-5p, hsa-miR-5698, hsa-miR-25-3p, hsa-miR-6791-3p, hsa-miR-5189-5p, hsa-miR-6506-5p, hsa-miR-1827, hsa-miR-4786-5p, hsa-miR-548d-5p, hsa-miR-4478, hsa-miR-6727-5p, hsa-miR-6836-3p, hsa-miR-7106-5p, hsa-miR-197-5p, hsa-miR-3187-3p, hsa-miR-7111-3p, hsa-miR-3194-5p, hsa-miR-6781-3p, hsa-miR-3617-5p, hsa-miR-4524b-3p, hsa-miR-6505-3p,
hsa-miR-3941, hsa-miR-3122, hsa-miR-548ab, hsa-miR-548j-5p, hsa-miR-19b-1-5p, hsa-miR-548as-5p, hsa-miR-299-5p, hsa-miR-23c, hsa-miR-503-5p, hsa-miR-6741-3p, hsa-miR-188-5p, hsa-miR-372-3p, hsa-miR-3074-3p, hsa-miR-6805-3p, hsa-miR-466, hsa-miR-342-3p, hsa-miR-5196-5p, hsa-miR-3913-5p, hsa-miR-4492, hsa-miR-548o-5p, hsa-miR-580-3p, hsa-miR-570-3p, hsa-miR-599, hsa-miR-302b-3p, hsa-miR-4271,
hsa-miR-520a-3p, hsa-miR-1538, hsa-miR-296-5p, hsa-miR-4638-5p, hsa-miR-4484, hsa-miR-6788-5p, hsa-miR-92a-3p, hsa-miR-6873-3p, hsa-miR-3194-3p, hsa-miR-302b-5p, hsa-miR-8057, hsa-miR-9-3p, hsa-miR-8063, hsa-miR-3689b-3p, hsa-miR-920, hsa-miR-642a-5p, hsa-miR-6077, hsa-miR-301a-5p, hsa-miR-1321, hsa-miR-6511a-5p, hsa-let-7b-5p, hsa-miR-548h-5p, hsa-miR-4802-5p, hsa-miR-5688, hsa-miR-4697-5p,
hsa-miR-6860, hsa-miR-4649-5p, hsa-miR-6799-3p, hsa-miR-410-3p, hsa-miR-449c-5p, hsa-miR-7158-5p, hsa-miR-3606-5p, hsa-miR-106a-5p, hsa-miR-660-3p, hsa-miR-148a-3p, hsa-miR-582-5p, hsa-miR-6830-5p, hsa-miR-1-3p, hsa-miR-5006-3p, hsa-miR-1207-5p, hsa-miR-6720-5p, hsa-miR-3135b, hsa-miR-6855-5p, hsa-miR-7109-3p, hsa-miR-4482-3p, hsa-miR-6746-3p, hsa-miR-6778-5p, hsa-miR-6513-3p, hsa-miR-940, hsa-miR-4481,
hsa-miR-8088, hsa-miR-6884-5p, hsa-miR-224-3p, hsa-miR-497-5p, hsa-miR-483-3p, hsa-miR-520d-3p, hsa-miR-548ad-5p, hsa-miR-4758-5p, hsa-miR-28-5p, hsa-miR-6731-5p, hsa-miR-6499-3p, hsa-miR-1261, hsa-miR-6835-3p, hsa-miR-548e-3p, hsa-miR-6796-3p, hsa-miR-5580-3p, hsa-miR-4684-5p, hsa-miR-3195, hsa-miR-4681, hsa-miR-3163, hsa-miR-572, hsa-miR-193b-3p, hsa-miR-23b-3p, hsa-miR-548ad-3p, hsa-miR-603,
hsa-miR-874-3p, hsa-miR-4285, hsa-miR-4767, hsa-miR-146b-3p, hsa-miR-6819-3p, hsa-miR-6862-5p, hsa-miR-877-3p, hsa-miR-339-5p, hsa-miR-1909-3p, hsa-miR-363-5p, hsa-miR-3140-3p, hsa-miR-6816-5p, hsa-miR-4308, hsa-miR-486-3p, hsa-miR-5691, hsa-miR-125b-5p, hsa-miR-6825-5p, hsa-miR-107, hsa-miR-5590-3p, hsa-miR-6780a-5p, hsa-miR-6073, hsa-miR-1179, hsa-miR-216b-3p, hsa-miR-186-5p, hsa-miR-7853-5p,
hsa-miR-6883-5p, hsa-miR-487a-3p, hsa-miR-6754-5p, hsa-miR-132-3p, hsa-miR-2861, hsa-miR-195-5p, hsa-miR-664a-3p, hsa-miR-7156-3p, hsa-miR-4747-5p, hsa-miR-6849-5p, hsa-miR-6766-5p, hsa-miR-5100, hsa-miR-6739-5p, hsa-miR-101-3p, hsa-miR-6513-5p, hsa-miR-455-5p, hsa-miR-4696, hsa-miR-29a-3p, hsa-miR-3170, hsa-miR-4522, hsa-miR-520a-5p, hsa-miR-548am-5p, hsa-miR-3156-3p, hsa-miR-7162-3p, hsa-miR-520b-3p,
hsa-miR-151a-3p, hsa-miR-5692c, hsa-miR-5003-3p, hsa-miR-5683, hsa-miR-423-3p, hsa-miR-130a-5p, hsa-miR-4779, hsa-miR-3145-3p, hsa-miR-1252-5p, hsa-miR-590-3p, hsa-miR-4694-3p, hsa-miR-4755-5p, hsa-miR-507, hsa-miR-4446-5p, hsa-miR-3158-5p, hsa-miR-6769b-5p, hsa-miR-2054, hsa-miR-4784, hsa-miR-302d-5p, hsa-miR-6769b-3p, hsa-miR-6807-3p, hsa-miR-6787-3p, hsa-miR-548w, hsa-miR-767-5p, hsa-miR-3173-5p,
hsa-miR-617, hsa-miR-3942-3p, hsa-miR-4741, hsa-miR-5692b, hsa-miR-30a-3p, hsa-miR-26b-5p, hsa-miR-7109-5p, hsa-miR-376a-3p, hsa-miR-6893-5p, hsa-miR-4738-3p, hsa-miR-210-3p, hsa-miR-548f-3p, hsa-miR-3150b-3p, hsa-miR-6829-5p, hsa-miR-6722-3p, hsa-miR-3184-5p, hsa-miR-363-3p, hsa-miR-525-5p, hsa-miR-3682-3p, hsa-miR-6847-5p, hsa-miR-30e-5p, hsa-miR-641, hsa-miR-7-5p, hsa-miR-7153-5p, hsa-miR-2682-5p,
hsa-miR-193b-5p, hsa-miR-3945, hsa-miR-7162-5p, hsa-miR-516a-3p, hsa-miR-557, hsa-miR-424-5p, hsa-miR-19a-3p, hsa-miR-7854-3p, hsa-miR-4252, hsa-miR-574-5p, hsa-miR-4653-5p, hsa-miR-548a-3p, hsa-miR-1276, hsa-miR-4253, hsa-miR-6789-3p, hsa-miR-4428, hsa-miR-6736-5p, hsa-miR-526b-3p, hsa-miR-6089, hsa-miR-7852-3p, hsa-miR-548s, hsa-let-7a-5p, hsa-miR-513c-3p, hsa-miR-6811-5p, hsa-miR-380-3p,
hsa-miR-664b-3p, hsa-miR-2116-3p, hsa-miR-5697, hsa-miR-4739, hsa-miR-155-5p, hsa-miR-6724-5p, hsa-miR-5584-3p, hsa-miR-3924, hsa-miR-3678-3p, hsa-miR-504-3p, hsa-miR-3620-5p, hsa-miR-4520-3p, hsa-miR-223-5p, hsa-miR-5591-5p, hsa-miR-5004-3p, hsa-miR-7706, hsa-miR-562, hsa-miR-30c-1-3p, hsa-miR-889-3p, hsa-miR-598-5p, hsa-miR-6852-5p, hsa-miR-6504-3p, hsa-miR-1285-3p, hsa-miR-4301, hsa-miR-6756-5p,
hsa-miR-6864-3p, hsa-miR-4537, hsa-miR-548aq-5p, hsa-miR-3960, hsa-miR-122-5p, hsa-miR-548y, hsa-miR-875-3p, hsa-miR-3187-5p, hsa-miR-1260b, hsa-miR-4701-5p, hsa-miR-944, hsa-miR-4488, hsa-miR-369-3p, hsa-miR-1293, hsa-miR-7160-3p, hsa-miR-4463, hsa-miR-7160-5p, hsa-miR-7112-3p, hsa-miR-301b-5p, hsa-miR-34a-5p, hsa-miR-6866-5p, hsa-miR-569, hsa-miR-1184, hsa-miR-548bb-5p, hsa-miR-4760-3p,
hsa-miR-6892-3p, hsa-miR-296-3p, hsa-miR-4538, hsa-miR-4504, hsa-miR-4745-5p, hsa-miR-4300, hsa-miR-8077, hsa-miR-6838-5p, hsa-miR-218-5p, hsa-miR-8064, hsa-miR-4675, hsa-miR-542-3p, hsa-miR-3689a-3p, hsa-miR-501-5p, hsa-miR-6132, hsa-miR-6836-5p, hsa-miR-3130-3p, hsa-miR-30b-3p, hsa-miR-1297, hsa-miR-6776-5p, hsa-miR-4756-5p, hsa-miR-545-5p, hsa-miR-4531, hsa-miR-520c-3p, hsa-miR-374b-3p,
hsa-miR-1343-3p, hsa-miR-4516, hsa-miR-579-3p, hsa-miR-5047, hsa-miR-17-3p, hsa-miR-512-3p, hsa-miR-6745, hsa-miR-181d-5p, hsa-miR-3148, hsa-miR-424-3p, hsa-miR-616-5p, hsa-miR-6888-3p, hsa-miR-4467, hsa-miR-3201, hsa-miR-521, hsa-miR-4643, hsa-miR-142-3p, hsa-miR-7151-3p, hsa-miR-5586-3p, hsa-miR-495-3p, hsa-miR-5092, hsa-miR-516b-3p, hsa-let-7g-3p, hsa-miR-615-3p, hsa-miR-3116,
hsa-miR-15a-5p, hsa-miR-219b-3p, hsa-miR-652-3p, hsa-miR-3160-3p, hsa-miR-4498, hsa-miR-6512-3p, hsa-miR-548a-5p, hsa-miR-340-3p, hsa-miR-302f, hsa-miR-450a-1-3p, hsa-miR-6832-5p, hsa-miR-6829-3p, hsa-miR-154-3p, hsa-miR-4505, hsa-miR-1245b-3p, hsa-miR-140-5p, hsa-miR-3157-5p, hsa-miR-29b-3p, hsa-miR-1304-3p, hsa-miR-93-5p, hsa-miR-4745-3p, hsa-miR-3937, hsa-miR-548ap-5p, hsa-miR-6747-3p, hsa-miR-3978,
hsa-miR-4701-3p, hsa-miR-5011-5p, hsa-miR-298, hsa-miR-325, hsa-miR-205-5p, hsa-miR-4713-5p, hsa-miR-455-3p, hsa-miR-1262, hsa-miR-6808-5p, hsa-miR-6721-5p, hsa-miR-765, hsa-miR-30c-2-3p, hsa-miR-4791, hsa-miR-16-5p, hsa-miR-374b-5p, hsa-miR-1296-3p, hsa-miR-6510-3p, hsa-miR-4648, hsa-miR-3132, hsa-miR-5693, hsa-miR-222-5p, hsa-miR-4735-3p, hsa-miR-873-3p, hsa-miR-376b-3p, hsa-miR-328-3p,
hsa-miR-451b, hsa-miR-485-5p, hsa-miR-6849-3p, hsa-miR-6890-5p, hsa-miR-5093, hsa-miR-7977, hsa-miR-24-3p, hsa-miR-4711-5p, hsa-miR-4441, hsa-miR-2682-3p, hsa-miR-5186, hsa-miR-548az-3p, hsa-miR-1238-5p, hsa-miR-4503, hsa-miR-6866-3p, hsa-miR-211-5p, hsa-miR-23a-3p, hsa-miR-887-5p, hsa-miR-548ar-5p, hsa-miR-6809-5p, hsa-miR-769-5p, hsa-miR-4524b-5p, hsa-miR-4722-5p, hsa-miR-7-1-3p, hsa-miR-3613-5p,
hsa-miR-3921, hsa-miR-411-5p, hsa-miR-6742-3p, hsa-miR-484, hsa-miR-1307-3p, hsa-miR-18b-5p, hsa-miR-4797-3p, hsa-miR-4728-5p, hsa-miR-6885-5p, hsa-miR-7850-5p, hsa-miR-4257, hsa-miR-4793-3p, hsa-miR-7703, hsa-miR-377-3p, hsa-miR-21-5p, hsa-miR-513b-5p, hsa-miR-548c-5p, hsa-miR-6779-5p, hsa-miR-6795-5p, hsa-miR-544a, hsa-miR-2277-5p, hsa-miR-5001-5p, hsa-miR-6826-5p, hsa-miR-5090, hsa-miR-146a-3p,
hsa-miR-3620-3p, hsa-miR-3652, hsa-miR-1295b-3p, hsa-miR-6738-3p, hsa-let-7d-5p, hsa-miR-2053, hsa-miR-5089-5p, hsa-miR-4692, hsa-miR-6733-5p, hsa-miR-3664-5p, hsa-miR-6895-5p, hsa-miR-6778-3p, hsa-miR-4757-5p, hsa-miR-106b-5p, hsa-miR-4769-5p, hsa-miR-766-5p, hsa-miR-432-3p, hsa-miR-513b-3p, hsa-miR-3613-3p, hsa-miR-548i, hsa-miR-18a-5p, hsa-miR-4644, hsa-miR-4768-3p, hsa-miR-3141, hsa-miR-7110-3p,
hsa-miR-15b-5p, hsa-miR-30e-3p, hsa-miR-148b-3p, hsa-miR-383-3p, hsa-miR-5582-3p, hsa-miR-6769a-5p, hsa-miR-6877-3p, hsa-miR-3977, hsa-miR-6719-3p, hsa-miR-511-3p, hsa-miR-2278, hsa-miR-302e, hsa-miR-5197-3p, hsa-miR-302a-3p, hsa-miR-4284, hsa-miR-6780a-3p, hsa-miR-4435, hsa-miR-3120-5p, hsa-miR-4508, hsa-miR-3606-3p, hsa-miR-6792-5p, hsa-miR-8072, hsa-miR-450b-5p, hsa-miR-340-5p, hsa-miR-665,
hsa-miR-3120-3p, hsa-miR-103a-2-5p, hsa-miR-33b-3p, hsa-miR-7705, hsa-miR-3689c, hsa-miR-4725-3p, hsa-miR-6832-3p, hsa-miR-8068, hsa-miR-4654, hsa-miR-4306, hsa-miR-3672, hsa-miR-532-3p, hsa-miR-188-3p, hsa-miR-3691-5p, hsa-miR-4781-3p, hsa-miR-6753-5p, hsa-miR-4427, hsa-miR-612, hsa-miR-4429, hsa-miR-6783-3p, hsa-miR-30b-5p, hsa-miR-5001-3p, hsa-miR-3908, hsa-miR-146b-5p, hsa-miR-4731-5p,
hsa-miR-519a-3p, hsa-miR-3153, hsa-miR-4723-3p, hsa-miR-5589-5p, hsa-miR-374a-5p, hsa-miR-6827-3p, hsa-miR-939-3p, hsa-miR-6770-5p, hsa-miR-4668-5p, hsa-miR-8085, hsa-miR-3671, hsa-miR-152-3p, hsa-miR-766-3p, hsa-miR-103a-3p, hsa-miR-4269, hsa-miR-3646, hsa-miR-30d-3p, hsa-miR-589-5p, hsa-miR-661, hsa-miR-5703, hsa-miR-331-3p, hsa-miR-620, hsa-miR-567, hsa-miR-4688, hsa-miR-3680-3p,
hsa-miR-4430, hsa-miR-520e-3p, hsa-miR-6867-5p, hsa-miR-4438, hsa-miR-5787, hsa-miR-4483, hsa-miR-708-5p, hsa-miR-27b-3p, hsa-miR-6858-3p, hsa-miR-3662, hsa-miR-200c-3p, hsa-miR-4733-5p, hsa-miR-92b-3p, hsa-miR-1270, hsa-miR-595, hsa-miR-1910-3p, hsa-miR-297, hsa-miR-619-5p, hsa-miR-4533, hsa-miR-1247-3p, hsa-miR-217-5p, hsa-miR-3180-3p, hsa-miR-6775-5p, hsa-miR-744-5p, hsa-miR-888-3p,
hsa-miR-4703-3p, hsa-miR-4282, hsa-miR-500a-5p, hsa-miR-4709-3p, hsa-miR-4499, hsa-miR-4433b-5p, hsa-miR-373-5p, hsa-miR-623, hsa-miR-4719, hsa-miR-17-5p, hsa-miR-9-5p, hsa-miR-508-5p, hsa-miR-4797-5p, hsa-miR-548b-5p, hsa-miR-3165, hsa-miR-4680-3p, hsa-miR-4514, hsa-miR-7-2-3p, hsa-miR-548ak, hsa-miR-1260a, hsa-miR-6124, hsa-miR-522-3p, hsa-miR-1244, hsa-miR-6817-3p, hsa-miR-16-1-3p,
hsa-miR-510-3p, hsa-miR-9500, hsa-miR-5585-3p, hsa-miR-4270, hsa-miR-545-3p, hsa-miR-6744-3p, hsa-miR-19b-2-5p, hsa-miR-329-3p, hsa-miR-4789-5p, hsa-miR-5692a, hsa-miR-1237-5p, hsa-miR-1273h-5p, hsa-miR-4529-5p, hsa-miR-6514-5p, hsa-miR-4795-5p, hsa-miR-6887-5p, hsa-miR-6780b-5p, hsa-miR-4698, hsa-miR-5584-5p, hsa-miR-141-3p, hsa-miR-4328, hsa-miR-6885-3p, hsa-miR-4325, hsa-miR-6134, hsa-miR-196a-5p,
hsa-miR-129-5p, hsa-miR-219a-2-3p, hsa-miR-4472, hsa-miR-302c-5p, hsa-let-7a-2-3p, hsa-miR-3180, hsa-miR-362-3p, hsa-miR-6516-5p, hsa-miR-30c-5p, hsa-miR-6083, hsa-miR-548v, hsa-miR-10a-3p, hsa-miR-20b-5p, hsa-miR-3622b-5p, hsa-miR-760, hsa-miR-6748-5p, hsa-miR-506-3p, hsa-miR-4707-3p, hsa-miR-124-3p, hsa-miR-1229-5p, hsa-miR-520g-3p, hsa-miR-500a-3p, hsa-miR-519d-3p, hsa-miR-204-5p, hsa-miR-203a-3p,
hsa-miR-200b-3p, hsa-miR-105-5p, hsa-miR-7159-3p, hsa-miR-142-5p, hsa-miR-20a-5p, hsa-miR-19a-5p, hsa-miR-519c-3p, hsa-miR-4699-3p, hsa-miR-3183, hsa-miR-149-3p, hsa-miR-6511b-5p, hsa-miR-568, hsa-miR-378g, hsa-miR-4742-5p, hsa-miR-6783-5p, hsa-miR-490-5p, hsa-miR-548ae-5p, hsa-miR-8485, hsa-miR-4264, hsa-miR-4632-3p, hsa-miR-520h, hsa-miR-548ar-3p, hsa-miR-519e-3p, hsa-miR-208b-5p, hsa-miR-30d-5p,
hsa-miR-6890-3p, hsa-miR-429, hsa-miR-302c-3p, hsa-miR-208a-5p, hsa-miR-6878-5p, hsa-miR-4753-5p, hsa-miR-30a-5p, hsa-miR-5187-3p, hsa-miR-762, hsa-miR-2276-5p, hsa-miR-670-3p, hsa-miR-4762-5p, hsa-miR-1238-3p, hsa-miR-4465, hsa-miR-4656, hsa-miR-4697-3p, hsa-miR-513a-3p, hsa-miR-4453, hsa-miR-93-3p, hsa-miR-125a-5p, hsa-miR-4775, hsa-miR-32-5p, hsa-miR-548au-5p, hsa-miR-4422, hsa-miR-6726-5p,
hsa-miR-6881-3p, hsa-miR-26a-5p, hsa-miR-6822-3p, hsa-miR-1233-5p, hsa-miR-3196, hsa-miR-196a-3p, hsa-miR-4495, hsa-miR-3177-5p, hsa-miR-7976, hsa-miR-6799-5p, hsa-miR-329-5p, hsa-miR-328-5p, hsa-miR-4434, hsa-miR-550b-3p, hsa-miR-5696, hsa-miR-1324, hsa-miR-3923, hsa-miR-7157-5p, hsa-miR-373-3p, hsa-miR-324-5p, hsa-miR-548ay-5p, hsa-miR-3185, hsa-miR-4524a-5p, hsa-miR-375-3p, hsa-miR-1251-5p,
hsa-miR-4735-5p, hsa-miR-559, hsa-miR-551b-5p, hsa-miR-146a-5p, hsa-miR-6785-5p, hsa-miR-6839-3p, hsa-miR-24-1-5p, hsa-miR-561-3p, hsa-miR-505-3p, hsa-miR-4310, hsa-miR-6500-3p, hsa-miR-6743-5p, hsa-miR-6716-5p, hsa-miR-144-3p, hsa-miR-513a-5p, hsa-miR-198, hsa-miR-6729-5p, hsa-miR-371b-5p
